positive regulation of epidermis development
Homo sapiens, Harmonizome dataset GO Biological Process Annotations 2015

Any process that activates or increases the frequency, rate or extent of epidermis development. (Gene Ontology, GO_0045684)

Link: http://amigo.geneontology.org/amigo/term/GO:0045684
Set type: biological process

Genes (27):
- ALOX15B (arachidonate 15-lipoxygenase type B)
- ATOH1 (atonal bHLH transcription factor 1)
- BMP4 (bone morphogenetic protein 4)
- CYP27B1 (cytochrome P450 family 27 subfamily B member 1)
- FST (follistatin)
- GAL (galanin and GMAP prepropeptide)
- HPSE (heparanase)
- IL20 (interleukin 20)
- KDF1 (keratinocyte differentiation factor 1)
- KRT17 (keratin 17)
- MACROH2A1 (macroH2A.1 histone)
- MACROH2A2 (macroH2A.2 histone)
- MED1 (mediator complex subunit 1)
- MSX2 (msh homeobox 2)
- NCOA3 (nuclear receptor coactivator 3)
- NOTCH1 (notch receptor 1)
- PPARD (peroxisome proliferator activated receptor delta)
- PRKCH (protein kinase C eta)
- SFN (stratifin)
- SFRP4 (secreted frizzled related protein 4)
- TGFB2 (transforming growth factor beta 2)
- TMEM79 (transmembrane protein 79)
- TNF (tumor necrosis factor)
- TRADD (TNFRSF1A associated via death domain)
- TRIM16 (tripartite motif containing 16)
- VDR (vitamin D receptor)
- WNT10B (Wnt family member 10B)
